Organism: Mus musculus
Source: TFLink, small- and large-scale evidence (part 2 of 2)

Targets, continued:
Mmp14, Mmp15, Mmp16, Mmp17, Mmp19, Mmp9, Mms22l, Mnd1, Mns1, Mnx1, Moap1, Mob1a, Mob3b, Mob3c, Mob4, Mocs1, Mocs2, Mogat1, Morc2a, Morf4l2, Morn2, Mov10, Moxd1, Mpc2, Mpdz,
Mphosph10, Mpi, Mpnd, Mpp2, Mppe1, Mpped2, Mpzl1, Mpzl3, Mrap2, Mras, Mrc2, Mre11a, Mreg, Mrln, Mrm1, Mro, Mroh1, Mroh7, Mroh8, Mrpl1, Mrpl12, Mrpl13, Mrpl14, Mrpl15, Mrpl17,
Mrpl18, Mrpl19, Mrpl2, Mrpl20, Mrpl22, Mrpl24, Mrpl3, Mrpl30, Mrpl32, Mrpl33, Mrpl39, Mrpl40, Mrpl44, Mrpl48, Mrpl52, Mrpl53, Mrpl54, Mrpl57, Mrpl9, Mrps10, Mrps15, Mrps18c, Mrps2, Mrps21, Mrps22,
Mrps23, Mrps24, Mrps25, Mrps27, Mrps30, Mrps31, Mrps33, Mrps35, Mrtfb, Msantd1, Msc, Msh3, Msh4, Msl3, Msl3l2, Msrb1, Msrb2, Msrb3, Mst1r, Mta2, Mtarc2, Mtbp, Mtch1, Mtcl1, Mtco2,
Mterf1a, Mterf1b, Mterf2, Mtf1, Mtf2, Mtfp1, Mtg1, Mthfd1l, Mthfs, Mthfsl, Mtmr11, Mtmr12, Mtmr2, Mtmr4, Mtmr9, Mtnd1, Mtnd2, Mtnd3, Mtnd4, Mtnd4l, Mtnd5, Mtnd6, Mtnr1a, Mtres1, Mtrex,
Mtrf1l, Mtrr, Mtss2, Mttp, Mtus1, Mtus2, Mtx2, Muc1, Mus81, Mvd, Mvk, Mx2, Mxra8, Mybbp1a, Myc, Mycbp2, Mycl, Mycn, Myd88, Myh9, Myl4, Myl6b, Mylk, Myo10, Myo19,
Myo1c, Myo1e, Myo5a, Myo7a, Myo9b, Myof, Myrf, Mysm1, Myzap, Mzt1, Mzt2, N4bp2, N4bp2l2, Naa20, Naa35, Naa38, Naa60, Naaa, Nabp1, Nabp2, Nacc1, Nacc2, Nae1, Nampt, Nans,
Napa, Napg, Naprt, Nars1, Nat10, Nat8f1, Nat8f4, Nav2, Nav3, Nbas, Nbeal2, Nbl1, Nbn, Ncald, Ncam1, Ncapg, Ncaph2, Ncbp2, Ncbp2as2, Nceh1, Ncf4, Nck2, Nckap1, Nckap5, Ncoa2,
Ncoa4, Ncor2, Ndc1, Ndc80, Ndrg1, Ndrg4, Ndufa12, Ndufa3, Ndufa5, Ndufa6, Ndufa7, Ndufab1, Ndufaf2, Ndufaf3, Ndufaf4, Ndufaf5, Ndufaf6, Ndufb10, Ndufb5, Ndufb7, Ndufb8, Ndufb9, Ndufc1, Ndufs1, Ndufs2,
Ndufs6, Ndufs7, Ndufv1, Ndufv2, Ndufv3, Nebl, Necab1, Necap1, Nectin1, Nedd4, Nedd8, Nedd9, Negr1, Neil1, Nek1, Nek11, Nek3, Nek9, Nelfb, Nell1, Nemf, Nemp2, Nes, Net1, Neu1,
Neurl1a, Neurl2, Neurl4, Nexn, Nf1, Nf2, Nfatc4, Nfib, Nfkb1, Nfkb2, Nfkbia, Nfkbiz, Nfs1, Nfya, Nfyb, Nfyc, Ngdn, Ngly1, Nhlrc1, Nhlrc3, Nhsl1, Nid2, Nif3l1, Nim1k, Ninj2,
Nip7, Nipa2, Nipsnap1, Nipsnap3b, Nit1, Nit2, Nkain2, Nkain4, Nkd1, Nkiras1, Nlgn1, Nln, Nmbr, Nme1, Nme3, Nme4, Nme6, Nme7, Nmi, Nmnat1, Nmrk1, Nnat, Nnt, Noazfp, Nob1,
Noc3l, Noc4l, Nod1, Nog, Nol10, Nol11, Nol3, Nol4, Nol4l, Nol7, Nolc1, Nop14, Nop16, Nop56, Nop58, Nostrin, Notum, Nox4, Npas2, Npat, Npc1, Npdc1, Npff, Nphp3, Nphp4,
Nppc, Npr1, Nprl2, Nprl3, Nptx1, Npy1r, Npy2r, Nqo2, Nr2c1, Nr2c2, Nr2f6, Nr4a1, Nr4a2, Nr6a1, Nradd, Nras, Nrdc, Nrde2, Nrep, Nrg4, Nrip1, Nrip3, Nrm, Nrn1l, Nrp1,
Nrp2, Nrxn1, Nrxn2, Nsa2, Nsd3, Nsfl1c, Nsg1, Nsg2, Nsl1, Nsmce1, Nsmce2, Nsmce4a, Nsmf, Nsrp1, Nsun2, Nsun3, Nsun5, Nsun6, Nt5c1a, Nt5dc1, Nt5e, Nt5m, Ntaq1, Ntm, Ntng1,
Ntrk1, Ntrk2, Ntrk3, Nuak2, Nub1, Nubp1, Nubpl, Nudc, Nudcd1, Nudcd2, Nudt1, Nudt16, Nudt17, Nudt2, Nudt21, Nudt3, Nudt6, Nudt8, Nudt9, Nuf2, Nufip2, Nuggc, Nup107, Nup205, Nup210,
Nup35, Nup50, Nup54, Nus1, Nvl, Nxn, Nxpe3, Nxph1, Nxph3, Nyap1, Oasl2, Oaz1, Obi1, Obsl1, Ociad1, Ociad2, Odad4, Odf2l, Odr4, Ogdh, Ogdhl, Ogfod1, Ogfr, Ogn, Ogt,
Ola1, Olfml2b, Olfml3, Olr1, Oma1, Opa1, Opa3, Opcml, Ophn1, Opn1sw, Orc1, Orc3, Orc4, Orc5, Orc6, Ormdl1, Ormdl2, Osbpl10, Osbpl1a, Osbpl3, Osbpl5, Osbpl9, Osgep, Osgepl1, Osgin2,
Osr2, Otos, Otub1, Otub2, Otud1, Otx1, Ovca2, Oxct1, Oxld1, Oxnad1, Oxr1, Oxsm, Oxsr1, Oxtr, P2rx2, P2rx3, P2rx5, P2ry1, P3h1, P3h2, P4ha2, P4hb, Pabir1, Pabpc4l, Pabpn1,
Pacrg, Pacrgl, Pacsin1, Pacsin3, Paf1, Pafah1b1, Pafah1b3, Pafah2, Pag1, Pagr1b, Paics, Paip1, Paip2, Pak3, Pakap, Palb2, Palld, Pals2, Pam, Pamr1, Panx1, Paox, Papolg, Pappa, Papss1,
Paqr7, Paqr8, Pard3, Pard3b, Parg, Park7, Parl, Parm1, Parp11, Parp14, Parp2, Parp3, Parp9, Pars2, Parva, Pask, Pate2, Patj, Patl1, Pawr, Pax9, Paxbp1, Paxip1, Pbld1, Pbld2,
Pbrm1, Pbx3, Pbxip1, Pcbd2, Pcbp2, Pcbp4, Pcca, Pcdh1, Pcdh15, Pcdh18, Pcdh7, Pcdh9, Pcdha10, Pcdha11, Pcdha3, Pcdha5, Pcdha6, Pcdha7, Pcdha9, Pcdhb11, Pcdhb13, Pcdhb14, Pcdhb17, Pcdhb18, Pcdhb2,
Pcdhb20, Pcdhb21, Pcdhb22, Pcdhb5, Pcdhb7, Pcdhga10, Pcdhga11, Pcdhga4, Pcdhga5, Pcdhga6, Pcdhgb6, Pcdhgb7, Pcdhgc3, Pcdhgc5, Pced1a, Pcf11, Pcgf6, Pcid2, Pclaf, Pcmt1, Pcmtd1, Pcmtd2, Pcnx2, Pcolce, Pcsk1,
Pcsk2, Pcsk4, Pcyox1l, Pdap1, Pdcd10, Pdcd11, Pdcd2, Pdcd5, Pdcd6, Pde10a, Pde11a, Pde12, Pde1b, Pde4b, Pde4d, Pde4dip, Pde5a, Pde7a, Pde7b, Pdf, Pdgfa, Pdgfc, Pdgfd, Pdgfra, Pdgfrl,
Pdhb, Pdhx, Pdia6, Pdk2, Pdk4, Pdlim2, Pdlim5, Pdlim7, Pdp1, Pdp2, Pdpk1, Pdrg1, Pds5a, Pdss1, Pdss2, Pdxdc1, Pdzd2, Pdzd9, Pdzrn3, Pear1, Peli1, Peli2, Pemt, Penk, Pes1,
Pex1, Pex10, Pex11g, Pex13, Pex14, Pex16, Pex19, Pex3, Pex5, Pfdn2, Pfdn4, Pfdn5, Pfkfb2, Pfkfb3, Pfkl, Pfn2, Pfn4, Pgap1, Pgap2, Pgap3, Pgap4, Pgbd1, Pgd, Pgf, Pgghg,
Pggt1b, Pgm5, Pgp, Pgrmc2, Phactr1, Phactr2, Phax, Phb1, Phb2, Phc2, Pheta1, Pheta2, Phf11, Phf13, Phf14, Phf21a, Phf3, Phf8, Phip, Phlda1, Phlpp1, Phospho2, Phpt1, Phtf1, Phtf2,
Phyh, Phyhip, Phykpl, Pi4kb, Pid1, Pidd1, Piezo1, Piezo2, Pigc, Pigf, Pigg, Pigh, Pigl, Pigm, Pigp, Pigv, Pigw, Pigz, Pih1d2, Pik3c2a, Pik3c3, Pik3cb, Pik3cd, Pik3ip1, Pik3r1,
Pik3r2, Pik3r4, Pimreg, Pin1, Pinlyp, Pinx1, Pip4p2, Pisd, Pithd1, Pitpna, Pitpnc1, Pitpnm2, Pitpnm3, Pitx3, Pkd2, Pkia, Pkib, Pkn3, Pknox2, Pkp4, Pla2g15, Plag1, Plagl2, Plat, Plcb1,
Plcd1, Plcd3, Plch2, Plcl1, Plcl2, Pld1, Pld2, Pld5, Plek, Plekha2, Plekha5, Plekhb2, Plekhg1, Plekhg2, Plekhh3, Plekhm1, Plekhm3, Plgrkt, Plin3, Plk1, Plk3, Plod1, Plp2, Plpp5, Pls1,
Plscr1, Plscr2, Plxdc2, Plxna1, Plxna2, Plxnc1, Pm20d2, Pmaip1, Pmf1, Pmm1, Pmm2, Pmpca, Pmpcb, Pms1, Pms2, Pnisr, Pnp, Pnpla2, Pnpla3, Pnpt1, Pnrc1, Pnrc2, Poc1a, Podn, Podxl2,
Pofut1, Pofut2, Pogk, Poglut2, Polb, Poldip2, Pole3, Polg, Polm, Polq, Polr1a, Polr1c, Polr1has, Polr2b, Polr2c, Polr2f, Polr2k, Polr3a, Polr3b, Polr3c, Polr3e, Polr3g, Polr3gl, Pom121, Pom121l2,
Pomgnt1, Pomk, Pomp, Pomt1, Pon2, Pop4, Pop5, Pop7, Postn, Pot1a, Pot1b, Pou2f2, Ppa1, Ppa2, Ppard, Ppargc1b, Ppat, Ppdpf, Ppfia1, Ppfia3, Pphln1, Ppia, Ppif, Ppil3, Ppil4,
Ppil6, Ppip5k1, Ppip5k2, Ppm1f, Ppm1g, Ppm1j, Ppm1k, Ppm1l, Ppme1, Ppox, Ppp1cc, Ppp1r12b, Ppp1r12c, Ppp1r14a, Ppp1r18, Ppp1r3c, Ppp1r7, Ppp1r9a, Ppp1r9b, Ppp2r1a, Ppp2r1b, Ppp2r2d, Ppp2r3a, Ppp2r5c, Ppp2r5d,
Ppp2r5e, Ppp3ca, Ppp4r1, Ppp4r3a, Ppp4r3b, Pprc1, Ppt2, Pradc1, Pramel12, Prcd, Prcp, Prdm1, Prdm11, Prdm9, Prdx1, Prdx3, Preb, Prelid3a, Prex2, Prickle1, Prickle4, Prim2, Prima1, Primpol, Prkaca,
Prkag1, Prkar2b, Prkce, Prkcg, Prkcz, Prkdc, Prkg1, Prkrip1, Prlr, Prmt3, Prmt7, Prmt9, Prnd, Prodh2, Prorp, Prorsd1, Proser3, Prox1, Prpf18, Prpf3, Prpf38b, Prpf4, Prpf40a, Prpf40b, Prpsap2,
Prr11, Prr13, Prr14, Prr16, Prr5, Prr5l, Prrc2a, Prrg1, Prrg4, Prrt4, Prrx2, Prss12, Prss23, Prss36, Prune1, Prx, Prxl2a, Psat1, Psd3, Psd4, Psen2, Psg16, Psma1, Psma2, Psma5,
Psmb2, Psmb4, Psmb5, Psmb7, Psmb9, Psmc2, Psmc3, Psmc3ip, Psmc6, Psmd11, Psmd12, Psme1, Psmg1, Psmg2, Psmg3, Psmg4, Pspc1, Ptbp3, Ptcd1, Ptcd2, Ptch1, Ptch2, Ptf1a, Ptges, Ptges2,
Ptges3, Ptgfr, Ptgr2, Ptk7, Ptp4a1, Ptp4a2, Ptpa, Ptpdc1, Ptpn14, Ptpn18, Ptpn21, Ptpn3, Ptpn9, Ptpra, Ptprd, Ptpre, Ptprj, Ptpru, Ptrh2, Pts, Pttg1ip, Ptx3, Pum1, Pum2, Pum3,
Pura, Purb, Pus10, Pus7, Pus7l, Pusl1, Pvr, Pwwp3b, Pxk, Pxn, Pycr2, Pygb, Pyroxd1, Pyurf, Qdpr, Qser1, Qtrt1, R3hcc1, R3hdm1, Rab10, Rab11a, Rab11fip4, Rab12, Rab13, Rab15,
Rab23, Rab24, Rab27a, Rab27b, Rab29, Rab32, Rab33b, Rab36, Rab37, Rab3c, Rab3gap1, Rab3gap2, Rab4a, Rab5if, Rab6a, Rab7b, Rab8a, Rabgap1, Rabgap1l, Rabggtb, Rabl2, Rabl6, Rac1, Rac3, Rack1,
Rad1, Rad17, Rad18, Rad23b, Rad51, Rad51b, Rad51d, Rad54b, Rad54l, Rad54l2, Rae1, Raf1, Rai1, Rai14, Ralgds, Ramp1, Ranbp1, Ranbp2, Ranbp6, Rap1b, Rap1gds1, Rapgef2, Rapgef3, Rapgef4, Raph1,
Rarb, Rars2, Rasa1, Rasa3, Rasa4, Rasal1, Rasal2, Rasd1, Rasgef1c, Rasl11a, Rasl11b, Rassf1, Rassf2, Rassf5, Raver2, Rbbp5, Rbfa, Rbis, Rbl2, Rbm14, Rbm17, Rbm25, Rbm27, Rbm33, Rbm34,
Rbm38, Rbm43, Rbm45, Rbm46, Rbm47, Rbm48, Rbm4b, Rbms1, Rbms2, Rbms3, Rbmxl1, Rbpj, Rbpjl, Rbpms2, Rbsn, Rbx1, Rcan1, Rcan2, Rcbtb1, Rcbtb2, Rcc1, Rcc2, Rccd1, Rce1, Rcn1,
Rcor1, Rcor2, Rcor3, Rdh10, Rdh11, Rdh13, Rdm1, Recql, Reep2, Reep4, Reep6, Rell1, Relt, Repin1, Reps1, Rere, Rerg, Resf1, Retreg2, Retsat, Rev1, Rfc4, Rfk, Rfx1, Rfx4,
Rfx7, Rfxap, Rgl2, Rgs10, Rgs12, Rgs19, Rgs3, Rgs6, Rhbdd1, Rhbdd2, Rhbdd3, Rhbdf2, Rhbdl3, Rhcg, Rhd, Rheb, Rhobtb1, Rhoc, Rhof, Rhog, Rhoq, Rhot1, Rhou, Ric1, Rida,
Rilp, Rin1, Rin2, Ring1, Rint1, Riok1, Riok2, Riok3, Riox2, Ripk1, Ripor2, Rita1, Rmc1, Rmdn1, Rmnd1, Rmnd5a, Rmp64, Rnase10, Rnaseh1, Rnaseh2c, Rnasel, Rnf114, Rnf123, Rnf126, Rnf13,
Rnf135, Rnf139, Rnf141, Rnf144a, Rnf144b, Rnf146, Rnf149, Rnf150, Rnf167, Rnf181, Rnf185, Rnf217, Rnf220, Rnf34, Rnf38, Rnf4, Rnf43, Rnf5, Rnf6, Rnf8, Rnft1, Rnft2, Rnls, Rnmt, Rnpc3,
Rnpep, Robo1, Robo2, Robo3, Rock1, Rom1, Romo1, Ror1, Ror2, Rora, Rpain, Rpap1, Rpap3, Rpgrip1l, Rpia, Rpl10a, Rpl11, Rpl12, Rpl13, Rpl13a, Rpl15, Rpl18, Rpl18a, Rpl21, Rpl22,
Rpl22l1, Rpl23, Rpl23a, Rpl24, Rpl26, Rpl27, Rpl27a, Rpl29, Rpl3, Rpl30, Rpl31, Rpl34, Rpl35, Rpl35a, Rpl36a, Rpl37, Rpl37a, Rpl5, Rpl6, Rpl7, Rpl7a, Rpl7l1, Rpl9, Rplp0, Rpn2,
Rpp14, Rpp25l, Rpp30, Rpp40, Rprd1b, Rprm, Rps10, Rps11, Rps12, Rps14, Rps15, Rps15a, Rps17, Rps19, Rps20, Rps27a, Rps27l, Rps28, Rps5, Rps6, Rpusd3, Rpusd4, Rraga, Rragc, Rras,
Rrh, Rrm2, Rrm2b, Rrp15, Rrp36, Rrp8, Rrp9, Rsad1, Rsbn1l, Rsl1, Rsl24d1, Rsph3b, Rspry1, Rsrc2, Rsrp1, Rsu1, Rtca, Rtf2, Rtkn, Rtl9, Rtn4, Rtn4rl1, Rtraf, Rubcnl, Rufy4,
Runx1t1, Runx2, Rusc1, Rusc2, Rusf1, Ruvbl1, Rwdd2a, Rwdd2b, Rwdd3, Rwdd4a, Rxfp2, Rxfp3, Rxra, Rxrg, Rxylt1, S100a4, S1pr1, S1pr3, Sack1d, Sacm1l, Sacs, Samd15, Samd4, Samd8, Samd9l,
Samhd1, Samm50, Samtor, Sanbr, Sap30, Sap30l, Sarnp, Sars1, Sart3, Sash1, Sass6, Sav1, Saxo2, Scaf1, Scaf11, Scaf4, Scaf8, Scamp4, Scand1, Scap, Scara3, Scara5, Sccpdh, Scd1, Scg2,
Scg3, Scgb1c1, Schip1, Scly, Scn1a, Scn2a, Scn3a, Scnn1g, Sco1, Scp2, Scrn2, Sdad1, Sdc1, Sdcbp, Sdccag8, Sdhaf2, Sdhaf3, Sdhd, Sdk1, Sdk2, Sec16a, Sec22c, Sec23a, Sec23b, Sec31a,
Sec61a1, Sec61a2, Sec61g, Secisbp2, Sel1l, Selenof, Selenoh, Selenom, Selenop, Selenov, Selenow, Sema3a, Sema3b, Sema3c, Sema3d, Sema3e, Sema4f, Sema5b, Sema6a, Sema6d, Senp2, Senp6, Senp8, Sephs1, Septin1,
Septin10, Septin7, Septin9, Serac1, Serf2, Serinc1, Serinc3, Serinc5, Serp1, Serpinb1a, Serpinb6a, Serpinb6b, Serpinb8, Serpinb9, Serpini1, Sertad2, Sertad4, Sesn1, Sesn3, Set, Setbp1, Setd2, Setd7, Sez6, Sez6l,
Sf1, Sf3a3, Sf3b3, Sf3b6, Sfi1, Sfpq, Sfrp1, Sfrp2, Sft2d1, Sfxn2, Sfxn4, Sfxn5, Sgf29, Sgip1, Sgk1, Sgms1, Sgo1, Sgo2, Sgtb, Sh2d6, Sh3bgrl2, Sh3bp4, Sh3bp5, Sh3bp5l, Sh3d19,
Sh3gl3, Sh3glb1, Sh3kbp1, Sh3pxd2a, Sh3yl1, Shank2, Shank3, Shb, Shc3, Shc4, Shcbp1, Shisa2, Shisa4, Shisal2b, Shoc2, Shpk, Shroom1, Shroom3, Siah1b, Sidt2, Sigmar1, Sik2, Sil1, Sin3a, Sinhcaf,
Sirpa, Sirt1, Sirt6, Six1, Ska3, Skic3, Skil, Slain1, Slain2, Slc10a3, Slc10a7, Slc12a2, Slc14a1, Slc16a1, Slc16a11, Slc16a13, Slc16a6, Slc16a9, Slc18a1, Slc18b1, Slc19a1, Slc19a2, Slc1a1, Slc1a2, Slc1a3,
Slc1a4, Slc1a5, Slc20a1, Slc22a15, Slc22a17, Slc22a21, Slc23a2, Slc24a3, Slc24a4, Slc25a1, Slc25a11, Slc25a15, Slc25a17, Slc25a22, Slc25a23, Slc25a25, Slc25a27, Slc25a28, Slc25a29, Slc25a3, Slc25a30, Slc25a38, Slc25a40, Slc25a45, Slc25a48,
Slc26a6, Slc26a7, Slc27a3, Slc29a2, Slc29a3, Slc2a13, Slc2a3, Slc2a4, Slc30a3, Slc30a7, Slc30a9, Slc31a1, Slc33a1, Slc35a3, Slc35a5, Slc35b1, Slc35b2, Slc35b4, Slc35d2, Slc35d3, Slc35e1, Slc35e2, Slc35e4, Slc35f1, Slc35f2,
Slc35f6, Slc36a1, Slc37a2, Slc38a1, Slc38a6, Slc39a13, Slc39a3, Slc39a8, Slc3a2, Slc40a1, Slc43a1, Slc43a2, Slc43a3, Slc49a4, Slc4a1ap, Slc4a3, Slc52a2, Slc52a3, Slc5a6, Slc60a1, Slc60a2a, Slc66a3, Slc68a2, Slc6a19, Slc6a4,
Slc75a1, Slc7a1, Slc7a10, Slc7a11, Slc7a2, Slc7a4, Slc7a6os, Slc8b1, Slc9a1, Slc9a2, Slc9a4, Slc9a5, Slc9a9, Slc9d1, Slco2a1, Slco3a1, Slco5a1, Slirp, Slitrk5, Slk, Slmap, Slpi, Sltm, Slx4, Slx9,
Smad3, Smad4, Smad5, Smarcc1, Smarcd1, Smarcd3, Smarce1, Smc1a, Smc3, Smchd1, Smdt1, Smg6, Smg8, Smg9, Smim1, Smim11, Smim12, Smim13, Smim14, Smim19, Smim26, Smim30, Smim33, Smim5, Smim8,
Smndc1, Smo, Smpdl3b, Smtn, Smyd2, Snai1, Snai2, Snap23, Snapc1, Snapc2, Snapc3, Snapc4, Snapc5, Snapin, Sncaip, Snd1, Snf8, Snhg16, Snip1, Snrnp200, Snrnp25, Snrnp27, Snrnp48, Snrnp70, Snrpa,
Snrpb2, Snrpd1, Snrpd2, Snrpd3, Snrpe, Snrpg, Sntb1, Snu13, Snw1, Snx1, Snx13, Snx14, Snx17, Snx18, Snx19, Snx21, Snx24, Snx25, Snx27, Snx33, Snx4, Snx6, Snx7, Snx8, Sobp,
Socs1, Socs2, Socs3, Sorbs2, Sorcs1, Sorcs2, Sord, Sort1, Sos2, Sowahc, Sox11, Sox6, Sp3, Spaca6, Spag5, Spag7, Spag9, Sparcl1, Spart, Spata1, Spata13, Spata17, Spata20, Spata3, Spata31e2,
Spats2, Spats2l, Spc24, Spcs1, Spdl1, Spdya, Specc1, Speg, Spg7, Sphk1, Sphk2, Spin1, Spmip7, Spns1, Spock1, Spon1, Spout1, Sppl2a, Spred1, Spred3, Sprtn, Spry1, Spry2, Spry4, Spryd3,
Spryd7, Spsb1, Spsb2, Spsb4, Spta1, Sptan1, Sptb, Sptbn1, Sptlc2, Sptssa, Spty2d1, Sqle, Sqor, Srbd1, Srd5a1, Srek1ip1, Srfbp1, Srgap1, Srgap2, Srgap3, Srl, Srm, Srp14, Srp19, Srp9,
Srpk2, Srpra, Srr, Srrm2, Srrm3, Srsf11, Srsf2, Srsf7, Srsf9, Ss18l2, Ssb, Ssbp1, Ssbp3, Ssmem1, Ssr2, Ssr4, Ssrp1, Sstr2, Ssx2ip, St13, St3gal5, St3gal6, St6gal1, St7, St7l,
St8sia1, St8sia4, St8sia5, St8sia6, Stag1, Stam, Stam2, Stard13, Stard3nl, Stard5, Stard9, Stat3, Stat6, Stau2, Stc2, Steap1, Steap2, Steap3, Stimate, Stk10, Stk11, Stk32b, Stk38, Stk39, Stoml2,
Ston1, Ston2, Stox1, Stox2, Stradb, Strap, Strbp, Strip2, Stt3a, Stum, Stx11, Stx16, Stx18, Stx2, Stx3, Stx6, Stxbp2, Stxbp3, Stxbp4, Stxbp5, Stxbp6, Styk1, Sucla2, Suclg1, Sufu,
Sugct, Sulf1, Sulf2, Sult6b1, Sumf2, Sumo2, Sun2, Suox, Supt20, Supt4a, Supt7l, Susd4, Suv39h2, Swt1, Syn2, Syn3, Syndig1, Syndig1l, Syne1, Syngr1, Synj1, Synj2, Synm, Sys1, Syt2,
Szt2, Tacc3, Taco1, Tada1, Taf10, Taf12, Taf15, Taf1a, Taf1b, Taf3, Taf4, Taf4b, Taf5, Taf5l, Taf6l, Taf9, Tafa2, Tafa5, Tagln, Tal2, Tamm41, Tanc2, Tango6, Tank, Taok3,
Tap1, Tap2, Tapbpl, Tarbp2, Tardbp, Tars1, Tars2, Tars3, Tatdn2, Tatdn3, Tbc1d1, Tbc1d10a, Tbc1d13, Tbc1d14, Tbc1d15, Tbc1d19, Tbc1d20, Tbc1d22a, Tbc1d23, Tbc1d2b, Tbc1d31, Tbc1d32, Tbc1d4, Tbc1d9, Tbc1d9b,
Tbce, Tbck, Tbkbp1, Tbpl1, Tbrg1, Tbrg4, Tbx15, Tbx18, Tbx3, Tbxa2r, Tbxas1, Tcaf1, Tcaf2, Tcea1, Tcea3, Tceal8, Tcerg1l, Tcf12, Tcf24, Tcf4, Tcf7, Tchp, Tcim, Tcirg1, Tcn2,
Tcp1, Tcp11l1, Tdrd3, Tdrd7, Tdrkh, Tec, Tedc1, Teddm2, Tefm, Telo2, Tenm2, Tenm4, Tent5a, Tent5b, Tent5d, Tep1, Terf2, Tert, Tesk1, Tesmin, Tet1, Tet3, Tex10, Tex2, Tex261,
Tex264, Tex29, Tex30, Tex9, Tfap2c, Tfap4, Tfb2m, Tfdp2, Tfg, Tfip11, Tfrc, Tgfb1, Tgfb1i1, Tgfb2, Tgfb3, Tgfbr2, Tgfbr3, Tgfbrap1, Tgm2, Tgs1, Thada, Thap7, Them4, Thg1l, Thnsl2,
Thoc1, Thoc6, Thrap3, Thrb, Thsd7a, Thumpd2, Thumpd3, Thyn1, Tia1, Ticam1, Ticrr, Tigd2, Timcc, Timm22, Timm23, Timm44, Timm50, Timm8b, Timm9, Timmdc1, Timp3, Tinf2, Tiparp, Tiprl, Tirap,
Tjp2, Tlcd1, Tlcd2, Tlcd3a, Tle1, Tle4, Tle6, Tlk1, Tlk2, Tll1, Tlnrd1, Tlr1, Tlr3, Tm2d2, Tm4sf1, Tm4sf5, Tm7sf2, Tm7sf3, Tm9sf1, Tm9sf2, Tma16, Tmbim1, Tmbim4, Tmbim6, Tmc7,
Tmcc1, Tmcc2, Tmcc3, Tmco1, Tmed1, Tmed2, Tmed3, Tmed4, Tmed7, Tmeff2, Tmem106b, Tmem106c, Tmem108, Tmem11, Tmem116, Tmem121b, Tmem126a, Tmem127, Tmem131, Tmem131l, Tmem135, Tmem138, Tmem140, Tmem141, Tmem144,
Tmem147, Tmem14a, Tmem150a, Tmem151a, Tmem151b, Tmem163, Tmem167, Tmem167b, Tmem175, Tmem179b, Tmem183a, Tmem184b, Tmem186, Tmem191, Tmem198, Tmem198b, Tmem200a, Tmem200c, Tmem201, Tmem208, Tmem214, Tmem216, Tmem217, Tmem218, Tmem219,
Tmem220, Tmem222, Tmem229b, Tmem231, Tmem232, Tmem237, Tmem238, Tmem240, Tmem242, Tmem243, Tmem245, Tmem248, Tmem266, Tmem267, Tmem270, Tmem33, Tmem39a, Tmem41b, Tmem42, Tmem43, Tmem44, Tmem45a, Tmem51, Tmem60, Tmem63b,
Tmem67, Tmem68, Tmem69, Tmem70, Tmem74, Tmem87a, Tmem87b, Tmem8b, Tmem97, Tmem9b, Tmppe, Tmsb10, Tmt1a, Tmtc2, Tmtc3, Tmtc4, Tmx1, Tmx3, Tnc, Tnfaip1, Tnfaip6, Tnfaip8, Tnfaip8l2, Tnfaip8l3, Tnfrsf11b,
Tnfrsf21, Tnfrsf9, Tnik, Tnk2, Tnni2, Tnpo1, Tnpo3, Tns1, Tns3, Tom1l1, Tomm22, Tomm5, Tomm6, Tomt, Top1, Top1mt, Top6bl, Topbp1, Topors, Tor1a, Tor1aip1, Tor1aip2, Tor1b, Tor2a, Tox,
Tpbg, Tpcn2, Tpd52, Tpd52l1, Tpgs1, Tph2, Tpk1, Tpm1, Tpm3, Tpr, Tpra1, Tprkb, Tpst1, Tpt1, Tpx2, Trabd2b, Tradd, Traf5, Traf6, Traf7, Tram1l1, Trap1, Trappc11, Trappc2b, Trappc3,
Trappc3l, Trav10d, Trav17, Trav18, Trav3-4, Trav6-7-dv9, Trav7-5, Trav8n-2, Trbv12-2, Trdv1, Trex1, Trgv7, Triap1, Tril, Trim11, Trim16, Trim17, Trim2, Trim23, Trim26, Trim28, Trim30a, Trim30d, Trim34a, Trim35,
Trim41, Trim44, Trim45, Trim46, Trim59, Trim7, Trio, Trip12, Trip4, Trmo, Trmt1, Trmt13, Trmt1l, Trmt2a, Trmt5, Trmt6, Trmt61a, Trmt9b, Trmu, Trnau1ap, Trp53, Trp53inp1, Trp53rka, Trpa1, Trpc1,
Trpc6, Trpm2, Trpm5, Trpm7, Trpm8, Trps1, Trpv2, Tsc1, Tsc22d1, Tsc22d4, Tsen15, Tsen34, Tsen54, Tsfm, Tsga10, Tshr, Tsku, Tsn, Tsnax, Tsnaxip1, Tspan12, Tspan14, Tspan33, Tspan5, Tspan9,
Tspyl4, Tsr2, Tsr3, Tstd2, Ttbk2, Ttc1, Ttc14, Ttc17, Ttc19, Ttc21b, Ttc24, Ttc27, Ttc33, Ttc39a, Ttc39c, Ttc39d, Ttc4, Ttc5, Ttc7, Ttc8, Ttc9c, Ttf2, Ttk, Ttll11, Ttll6,
Ttll8, Ttn, Tuba1a, Tubb2a, Tubb2b, Tubb5, Tubb6, Tube1, Tubgcp2, Tubgcp3, Tubgcp4, Tufm, Tulp4, Tusc1, Tusc2, Tut1, Twist1, Twsg1, Txlna, Txn1, Txn2, Txndc12, Txndc16, Txndc2, Txndc9,
Txnip, Txnl4b, Txnrd1, Tysnd1, Tyw1, Tyw3, Tyw5, Tzmp1, U2af1l4, U2surp, Uap1, Uap1l1, Uba1, Uba5, Uba6, Uba7, Ubald2, Ubap1, Ubb, Ube2d1, Ube2e1, Ube2f, Ube2g2, Ube2j1, Ube2k,
Ube2l6, Ube2m, Ube2q1, Ube2ql1, Ube2r2, Ube2t, Ube2v1, Ube3a, Ube3d, Ubl3, Ubl4a, Ublcp1, Ubox5, Ubqln4, Ubr7, Ubxn1, Ubxn2a, Ubxn7, Uchl3, Ufl1, Ufsp1, Ufsp2, Ugcg, Ugdh, Ugp2,
Ugt1a6a, Uhmk1, Uhrf1, Uimc1, Umps, Unc13a, Unc13b, Unc45a, Unc50, Unc5c, Unc80, Upf3a, Upp2, Uqcc3, Uqcc4, Uqcc6, Uqcr10, Uqcrc1, Uqcrc2, Uqcrfs1, Urb2, Urm1, Urod, Uros, Usb1,
Use1, Usf2, Usf3, Usp1, Usp13, Usp16, Usp19, Usp2, Usp20, Usp25, Usp27x, Usp3, Usp4, Usp40, Usp43, Usp45, Usp46, Usp49, Usp6nl, Uspl1, Ust, Utp14b, Utp15, Utp3, Utp6,
Uvssa, Uxs1, Vamp1, Vamp3, Vamp4, Vamp5, Vamp8, Vangl1, Vars1, Vat1l, Vav3, Vcam1, Vcan, Vcf2, Vcpip1, Vcpkmt, Vdac1, Vegfa, Vegfc, Vezt, Vgll3, Vhl, Vim, Vip, Vipas39,
Vkorc1, Vkorc1l1, Vma12, Vma22, Vmn1r32, Vmn1r4, Vmp1, Vopp1, Vpreb1a, Vps13b, Vps13d, Vps18, Vps25, Vps28, Vps37c, Vps37d, Vps41, Vps51, Vps53, Vps72, Vps9d1, Vrk2, Vsig10, Vstm2a, Vstm4,
Vta1, Vti1a, Vti1b, Vwa5a, Vwa5b2, Vwa8, Vwc2l, Vwf, Wac, Wars1, Washc3, Washc4, Wbp11, Wbp2, Wdfy1, Wdfy3, Wdpcp, Wdr1, Wdr11, Wdr12, Wdr24, Wdr25, Wdr3, Wdr37, Wdr38,
Wdr4, Wdr41, Wdr47, Wdr5, Wdr53, Wdr54, Wdr55, Wdr62, Wdr70, Wdr76, Wdr77, Wdr81, Wdr83, Wdr83os, Wdr91, Wfdc3, Wif1, Wipf1, Wnk4, Wnt1, Wnt11, Wnt16, Wnt2, Wnt5b, Wnt7a,
Wrap53, Wsb2, Wtap, Wwc1, Xaf1, Xkr5, Xndc1, Xpa, Xpnpep1, Xpnpep3, Xpo6, Xpot, Xrcc1, Xrcc4, Xrcc5, Xrcc6, Xrn2, Xrra1, Xylt1, Xylt2, Yap1, Yars2, Ybx1, Yes1, Yipf3,
Yipf6, Yjefn3, Yju2, Yme1l1, Yod1, Ypel1, Ypel5, Ythdf1, Ythdf2, Ythdf3, Ywhag, Ywhaq, Zbed3, Zbtb10, Zbtb14, Zbtb18, Zbtb20, Zbtb21, Zbtb26, Zbtb37, Zbtb41, Zbtb44, Zbtb45, Zbtb49, Zbtb6,
Zbtb7c, Zbtb9, Zc2hc1a, Zc3h12c, Zc3h12d, Zc3h15, Zc3h18, Zc3h3, Zc3h6, Zc3h7a, Zcchc2, Zcchc4, Zcchc8, Zcchc9, Zcrb1, Zcwpw1, Zdhhc1, Zdhhc14, Zdhhc16, Zdhhc17, Zdhhc2, Zdhhc20, Zdhhc3, Zdhhc4, Zdhhc5,
Zdhhc6, Zdhhc8, Zeb2, Zfand1, Zfand5, Zfas1, Zfp1003, Zfp1006, Zfp101, Zfp105, Zfp106, Zfp11, Zfp113, Zfp119b, Zfp128, Zfp13, Zfp143, Zfp148, Zfp157, Zfp169, Zfp189, Zfp2, Zfp212, Zfp213, Zfp219,
Zfp229, Zfp236, Zfp239, Zfp24, Zfp248, Zfp260, Zfp263, Zfp276, Zfp277, Zfp280c, Zfp30, Zfp319, Zfp322a, Zfp326, Zfp329, Zfp341, Zfp346, Zfp354a, Zfp354c, Zfp358, Zfp369, Zfp37, Zfp385b, Zfp39, Zfp398,
Zfp407, Zfp408, Zfp41, Zfp410, Zfp414, Zfp420, Zfp423, Zfp426, Zfp438, Zfp442, Zfp444, Zfp451, Zfp454, Zfp455, Zfp457, Zfp459, Zfp462, Zfp493, Zfp51, Zfp511, Zfp521, Zfp523, Zfp526, Zfp532, Zfp536,
Zfp54, Zfp553, Zfp558, Zfp560, Zfp568, Zfp58, Zfp583, Zfp593, Zfp595, Zfp597, Zfp605, Zfp606, Zfp607b, Zfp609, Zfp62, Zfp629, Zfp637, Zfp639, Zfp644, Zfp663, Zfp672, Zfp677, Zfp68, Zfp688, Zfp689,
Zfp696, Zfp697, Zfp703, Zfp704, Zfp708, Zfp729a, Zfp738, Zfp74, Zfp759, Zfp760, Zfp763, Zfp768, Zfp771, Zfp773, Zfp784, Zfp787, Zfp788, Zfp791, Zfp804b, Zfp808, Zfp809, Zfp820, Zfp825, Zfp827, Zfp830,
Zfp846, Zfp85, Zfp850, Zfp853, Zfp866, Zfp868, Zfp871, Zfp874a, Zfp882, Zfp9, Zfp91, Zfp932, Zfp933, Zfp935, Zfp940, Zfp942, Zfp946, Zfp948, Zfp949, Zfp953, Zfp956, Zfp959, Zfp960, Zfp961, Zfp963,
Zfp970, Zfp971, Zfp974, Zfp975, Zfp976, Zfp994, Zfpm1, Zfpm2, Zfyve16, Zfyve26, Zgrf1, Zhx1, Zkscan14, Zkscan17, Zkscan3, Zkscan4, Zkscan8, Zmat5, Zmiz1, Zmym1, Zmym2, Zmym5, Zmym6, Zmynd15, Znfx1,
Zng1, Znhit1, Znhit6, Zpr1, Zranb3, Zrsr2, Zscan2, Zscan26, Zscan29, Zswim1, Zswim5, Zup1, Zwilch, Zwint, Zxdc, Zyg11b, Zyx, Zzz3

Transcription factor: Top2b (topoisomerase (DNA) II beta)
